# TCA cycle

Organism: Homo sapiens
Source: PANTHER Pathway, Enrichment Map gene sets

Genes (10):
ACO2, CS, FH, MDH1, OGDH, PDHA1, PDHA2, PDK2, SDHC, SUCLG1

Identifier: P00051
